PMC6935105-40170 2019 206 MOESM8 ESM.xlsx-VENN Motif Search-16 Elements Included Exclusively In TF Motifs HIF1 HIF1A
Homo sapiens, Enrichr library Rummagene transcription factors

Study: PMC6935105
Set type: gene sets mined from supplementary tables of open-access papers
Resource: https://rummagene.com/

Genes (15):
- ARNT (aryl hydrocarbon receptor nuclear translocator)
- ATF3 (activating transcription factor 3)
- CREB1 (cAMP responsive element binding protein 1)
- E4F1 (E4F transcription factor 1)
- ETS1 (ETS proto-oncogene 1, transcription factor)
- GABPA (GA binding protein transcription factor subunit alpha)
- GABPB1 (GA binding protein transcription factor subunit beta 1)
- GTF3A (general transcription factor IIIA)
- JUN (Jun proto-oncogene, AP-1 transcription factor subunit)
- MAX (MYC associated transcriptional regulator X)
- MYB (MYB proto-oncogene, transcription factor)
- MYCN (MYCN proto-oncogene, bHLH transcription factor)
- PAX4 (paired box 4)
- YY1 (YY1 transcription factor)
- ZBTB14 (zinc finger and BTB domain containing 14)
